GO term: response to hypoxia
Species: Arabidopsis thaliana
Database: Gene Ontology annotations
Description: Any process that results in a change in state or activity of a cell or an organism (in terms of movement, secretion, enzyme production, gene expression, etc.) as a result of a stimulus indicating lowered oxygen tension. Hypoxia, defined as a decline in O2 levels below normoxic levels of 20.8 - 20.95%, results in metabolic adaptation at both the cellular and organismal level.
Identifier: GO:0001666
Synonyms: response to hypoxic stress; response to lowered oxygen tension
Parent terms: is a response to stress; is a response to decreased oxygen levels
Child terms with annotated genes: detection of hypoxia (6); cellular response to hypoxia (240)
Aspect: biological process
Evidence codes: IBA biological aspect of ancestor; IDA direct assay; IEA electronic annotation; IEP expression pattern; IMP mutant phenotype; TAS traceable author statement

Genes annotated directly (47):
- ACBP2 (acyl-CoA binding protein 2): acts upstream of or within, IEP PMID:25284079
- ACBP3 (acyl-CoA-binding domain 3): acts upstream of or within, IMP PMID:25284079
- ACBP5 (acyl-CoA binding protein 5): acts upstream of or within, IEP PMID:25284079
- ACBP6 (acyl-CoA-binding protein 6): acts upstream of or within, IEP PMID:25284079
- ADH1 (alcohol dehydrogenase 1): acts upstream of or within, IEP PMID:15734912 | involved in, IEP PMID:11402191; IEP PMID:11402202; IEP PMID:11987307; IEP PMID:12509334; 6 more
- AlaAT1 (alanine aminotransferas): acts upstream of or within, IEP PMID:17319845 | involved in, IEA
- ALAAT2 (alanine aminotransferase 2): involved in, IEP PMID:17319845; IEA
- AT2G31810 (ACT domain-containing small subunit of acetolactate synthase protein): involved in, IEP PMID:34834615
- AT4G33070 (Thiamine pyrophosphate dependent pyruvate decarboxylase family protein): involved in, IEP PMID:38165809; IEA
- AT5G01320 (Thiamine pyrophosphate dependent pyruvate decarboxylase family protein): involved in, IEA
- AT5G15120 (2-aminoethanethiol dioxygenase, putative (DUF1637)): acts upstream of or within, IMP PMID:24599061
- AT5G39890 (2-aminoethanethiol dioxygenase, putative (DUF1637)): acts upstream of or within, IMP PMID:24599061
- CIPK25 (CBL-interacting protein kinase 25): acts upstream of or within, IMP PMID:32053194
- CML38 (calmodulin-like 38): involved in, IMP PMID:34567037
- CTR1 (Protein kinase superfamily protein): acts upstream of or within, IMP PMID:25284079
- CYP707A1 (cytochrome P450, family 707, subfamily A, polypeptide 1): involved in, IEP PMID:38616485
- CYP707A2 (cytochrome P450, family 707, subfamily A, polypeptide 2): involved in, IEP PMID:38616485
- EBP (ethylene-responsive element binding protein): involved in, IEP PMID:38165809
- EDS1 (alpha/beta-Hydrolases superfamily protein): acts upstream of or within, IMP PMID:18055613
- EIF4A-III (eukaryotic initiation factor 4A-III): acts upstream of or within, IDA PMID:19435936
- EIN3 (Ethylene insensitive 3 family protein): acts upstream of or within, IMP PMID:25284079
- EIR1 (Auxin efflux carrier family protein): acts upstream of or within, IEP PMID:28698356
- ERF73 (Integrase-type DNA-binding superfamily protein): acts upstream of or within, IEP PMID:28698356
- FBA7 (Aldolase superfamily protein): acts upstream of or within, IEP PMID:15734912
- GGT1: involved in, IEP PMID:17319845
- GLB3 (hemoglobin 3): acts upstream of or within, IEP PMID:11526234
- HB1 (hemoglobin 1): acts upstream of or within, TAS PMID:9342391
- HSFA2 (heat shock transcription factor A2): acts upstream of or within, IMP PMID:20089772
- KIN10 (SNF1 kinase homolog 10): involved in, IDA PMID:22232383
- LSD1 (LSD1 zinc finger family protein): acts upstream of or within, IMP PMID:18055613
- LUG (transcriptional corepressor LEUNIG): involved in, IEP PMID:18390806
- LUH (LEUNIG-like protein): involved in, IEP PMID:18390806
- MYB30 (myb domain protein 30): acts upstream of or within, IMP PMID:25284079
- NAC102 (NAC domain containing protein 102): acts upstream of or within, IMP PMID:19176720
- NIP2;1 (NOD26-like intrinsic protein 2;1): acts upstream of or within, IEP PMID:17584741 | involved in, IDA PMID:34890456
- NPR1 (regulatory protein (NPR1)): acts upstream of or within, IMP PMID:25284079
- PAD4 (alpha/beta-Hydrolases superfamily protein): acts upstream of or within, IMP PMID:18055613
- PDC2 (pyruvate decarboxylase-2): acts upstream of or within, IEP PMID:12368499 | involved in, IEA
- PDC3 (pyruvate decarboxylase-3): involved in, IEA
- PHI-1 (Phosphate-responsive 1 family protein): acts upstream of or within, IEP PMID:22301961
- RAP2.12 (uncharacterized protein): acts upstream of or within, IMP PMID:22020282 | involved in, IBA
- RAP2.2 (uncharacterized protein): acts upstream of or within, IMP PMID:20357136 | involved in, IBA
- SEU (SEUSS transcriptional co-regulator): involved in, IEP PMID:18390806
- SUS1 (sucrose synthase 1): involved in, IEP PMID:14739263
- SUS2: acts upstream of or within, IEP PMID:10567234
- SUS4 (sucrose synthase 4): involved in, IEP PMID:14739263; IEP PMID:38165809
- VIN3 (Fibronectin type III domain-containing protein): acts upstream of or within, IMP PMID:19392705

Further genes annotated to more specific terms (224):
ACR7, AGC2-1, ARI12, ASP2, AT-HSFB2B, AT1G02360, AT1G03220, AT1G07135, AT1G07400, AT1G07870, AT1G10140, AT1G13360, AT1G14200, AT1G14550, AT1G15010, AT1G18490, AT1G19020, AT1G19530, AT1G21550, AT1G23710, AT1G25550, AT1G26270, AT1G26380, AT1G26410, AT1G26800,
AT1G30720, AT1G32928, AT1G33055, AT1G50740, AT1G53620, AT1G54050, AT1G57630, AT1G59660, AT1G59860, AT1G65490, AT1G66080, AT1G66090, AT1G66180, AT1G66880, AT1G67360, AT1G68620, AT1G68670, AT1G69890, AT1G72430, AT1G72900, AT1G72910, AT1G72920, AT1G72940, AT1G74940, AT1G76600,
AT1G76640, AT1G78070, AT1G78850, AT2G14247, AT2G18670, AT2G23270, AT2G25735, AT2G26190, AT2G32200, AT2G32210, AT2G33585, AT2G36220, AT2G36580, AT2G41090, AT2G42670, AT2G44800, AT3G02555, AT3G03270, AT3G03280, AT3G03670, AT3G04640, AT3G06435, AT3G07350, AT3G10020, AT3G10040,
AT3G13310, AT3G14100, AT3G22550, AT3G23170, AT3G24715, AT3G27220, AT3G46080, AT3G52800, AT3G55790, AT3G56880, AT3G58670, AT3G60520, AT4G10265, AT4G19520, AT4G19880, AT4G20860, AT4G24110, AT4G24160, AT4G27280, AT4G27450, AT4G27657, AT4G29780, AT4G30370, AT4G30380, AT4G32480,
AT4G33560, AT4G34150, AT4G37710, AT5G03380, AT5G19120, AT5G19230, AT5G19240, AT5G20790, AT5G35735, AT5G37670, AT5G42050, AT5G42200, AT5G44730, AT5G45630, AT5G47060, AT5G54940, AT5G57510, AT5G58120, AT5G63130, AT5G65207, AT5G66650, AT5G66985, ATAF1, ATHSP22.0, AUF2,
BBX29, BCB, BPS3, BTS, CAMBP25, CBP60G, CBSX5, CML37, CNI1, CRL1, CYP707A3, CYP81F2, CYP82C2, CZF1, DIC2, DIN10, DMR6, DOGT1, DREB2A, ERD15, ERD5, ERF4, ERF71, ETR2, EXL2,
FBA6, FBS1, FLOT1, FMO1, FTM1, GA2OX2, GAE1, GDPD2, GID1A, GILP, GSTF8, HRS1, HSP101, HSP17.4, HSP17.6A, HSP17.6II, HSPRO2, LBD41, MAPKKK13, MBF1C, MEE14, MES10, MKK9, NHL3, NUDT4,
NUDT7, OPR1, PAP1, PBP1, PBS3, PER4, PERK9, PFK3, PI4K GAMMA 4, PLA2A, PME1, PP2-A11, PROPEP3, PS2, PSK4, RAV1, RAV2, RBOHD, RHA2B, RHL41, RMA3, RTFL12, S6K2, SCL13, SERK4,
SGT1A, SPX1, SPX2, SRC2, SRG3, SRO4, SRO5, STY46, STZ, SZF1, TCH3, TCH4, TEM1, TIL, TIP, UCP5, UGT73B3, UKL3, WRKY22, WRKY46, WRKY70, XTH18, ZAT6, ZAT7
